Set: Congenital keratoglobus
Species: Homo sapiens
Database: Enrichr library DisGeNET
Set type: genes associated with a disease
Resource: https://www.disgenet.org

Genes (18):
SMAD1, KIFBP, POMT2, POMT1, FKRP, FBN1, LTBP2, TEK, COL11A1, PITX2, FGFR2, POMGNT1, PIK3R1, GNPTAB, CHRDL1, TINF2, LARGE1, FKTN
